microRNA set: peroxisome membrane biogenesis (GO:0016557)
Species: Homo sapiens
Database: miEAA, GO Annotations indirect mature

microRNAs (11):
hsa-miR-3189-5p, hsa-miR-4286, hsa-miR-4758-3p, hsa-miR-124-3p, hsa-miR-5699-5p, hsa-miR-6752-3p, hsa-miR-7106-3p, hsa-miR-7113-3p, hsa-miR-6887-3p, hsa-miR-1913, hsa-miR-324-3p
